GO term: tRNA wobble uridine modification
Species: Caenorhabditis elegans
Database: Gene Ontology annotations
Description: The process in which a uridine at position 34 of a tRNA is post-transcriptionally modified. The wobble nucleoside of the tRNA sequence  (position 34) corresponds to the first position of the anticodon.
Identifier: GO:0002098
Parent terms: is a tRNA wobble base modification
Child terms with annotated genes: tRNA wobble position uridine thiolation (11); tRNA wobble base 5-methoxycarbonylmethyl-2-thiouridinylation (3); mitochondrial tRNA wobble uridine modification (2)
Aspect: biological process
Evidence codes: IBA biological aspect of ancestor; IEA electronic annotation; IGI genetic interaction; IMP mutant phenotype; ISS sequence or structural similarity

Genes annotated directly (5):
- elpc-1 (Elongator complex protein 1): involved in, IGI with tut-1 PMID:19593383; IMP PMID:19593383; IEA
- elpc-3 (Elongator complex protein 3): involved in, IMP PMID:19593383
- elpc-4 (Elongator complex protein 4): involved in, IEA; IBA
- tut-1 (Cytoplasmic tRNA 2-thiolation protein 1): involved in, IGI with elpc-1 PMID:19593383; IMP PMID:19593383; IEA; ISS
- tut-2 (Cytoplasmic tRNA 2-thiolation protein 2): involved in, IEA; ISS

Genes annotated directly: involved in, IBA (6):
alkb-8, C35D10.12, F46B6.4, F46B6.5, mtcu-1, Y57G11C.43

Genes annotated directly: involved in, IEA (4):
elpc-2 moc-3 mtcu-2 urm-1

Further genes annotated to more specific terms (9):
mpst-7, mpst-6, dph-3, mpst-2, mpst-4, mpst-5, mpst-3, mttu-1, mpst-1
